GOMF_LIPOPROTEIN_LIPASE_ACTIVITY
Homo sapiens, MSigDB 2026.2.Hs, GO molecular function

lipoprotein lipase activity

Exact source: GO:0004465

Members (13):
- PNPLA2 (patatin like domain 2, triacylglycerol lipase)
- PNLIP (pancreatic lipase)
- LPL (lipoprotein lipase)
- DAGLA (diacylglycerol lipase alpha)
- LIPN (lipase family member N)
- PNPLA3 (patatin like domain 3, 1-acylglycerol-3-phosphate O-acyltransferase)
- LIPC (lipase C, hepatic type)
- LIPK (lipase family member K)
- PNLIPRP2 (pancreatic lipase related protein 2 (gene/pseudogene))
- PNLIPRP1 (pancreatic lipase related protein 1)
- LIPG (lipase G, endothelial type)
- LIPM (lipase family member M)
- PNLIPRP3 (pancreatic lipase related protein 3)
